Organism: Rattus norvegicus
Source: Rat Genome Database disease ontology annotations
Evidence codes: ISO sequence orthology; ISS sequence or structural similarity

Genes annotated directly (29):
- Cchcr1 (coiled-coil alpha-helical rod protein 1): ISS from MouseDO
- Ctla4 (cytotoxic T-lymphocyte-associated protein 4): ISO from CTD PMID:20596022 | susceptibility, ISO PMID:23567921
- Cxcl10 (C-X-C motif chemokine ligand 10): ISO from CTD PMID:22358057
- Cxcl9 (C-X-C motif chemokine ligand 9): ISO from CTD PMID:22358057
- Cxcr3 (C-X-C motif chemokine receptor 3): ISO from CTD PMID:22358057
- Dnmt1 (DNA methyltransferase 1): ISO PMID:21936853
- Ehmt2 (euchromatic histone lysine methyltransferase 2): ISO PMID:21936853
- Hdac1 (histone deacetylase 1): ISO PMID:21936853
- Hdac2 (histone deacetylase 2): ISO PMID:21936853
- Hdac7 (histone deacetylase 7): ISO PMID:21936853
- Ikzf4 (IKAROS family zinc finger 4): ISO from CTD PMID:20596022
- Il18 (interleukin 18): susceptibility, ISO PMID:24446726
- Il1rn (interleukin 1 receptor antagonist): severity, ISO PMID:8077705
- Il2 (interleukin 2): ISO PMID:16297194; ISO PMID:3261574
- Il2ra (interleukin 2 receptor subunit alpha): ISO from CTD PMID:20596022
- Kdm1a (lysine demethylase 1A): ISO PMID:21936853
- Kdm4a (lysine demethylase 4A): ISO PMID:21936853
- Kdm4b (lysine demethylase 4B): ISO PMID:21936853
- Kdm4c (lysine demethylase 4C): ISO PMID:21936853
- Kdm5a (lysine demethylase 5A): ISO PMID:21936853
- Mx1 (MX dynamin like GTPase 1): onset, ISO PMID:10942113
- Nfkb1 (nuclear factor kappa B subunit 1): ISO from ClinVar PMID:25741868
- Notch4 (notch receptor 4): ISO PMID:12589427
- Prdx5 (peroxiredoxin 5): ISO from CTD PMID:20596022
- Ptpn22 (protein tyrosine phosphatase, non-receptor type 22): severity, ISO PMID:16829308
- RT1-Ba (RT1 class II, locus Ba): susceptibility, ISO PMID:16231148
- RT1-Bb (RT1 class II, locus Bb): susceptibility, ISO PMID:16231148
- Stx17 (syntaxin 17): ISO from CTD PMID:20596022
- Trps1 (transcriptional repressor GATA binding 1): ISO from ClinVar PMID:11112658

Further genes annotated to more specific terms (7):
Asxl3, Atp1a3, Cd3g, Ghsr, Slc6a8, Tp63, Ugp2

Disease: alopecia areata
An autoimmune disease resulting in the loss of hair on the scalp and elsewhere on the body initially causing bald spots.
Identifier: DOID:986
Synonyms: alopecia circumscripta; circumscribed alopecia
Parent terms: is a autoimmune disease of skin and connective tissue; is a alopecia
Child terms with annotated genes: diffuse alopecia areata (7)
